GO term: D-aspartate transmembrane transporter activity
Species: Macaca mulatta
Database: Gene Ontology annotations
Description: Enables the transfer of D-aspartate from one side of a membrane to the other.
Identifier: GO:0140010
Parent terms: is a C4-dicarboxylate transmembrane transporter activity; is a D-amino acid transmembrane transporter activity
Aspect: molecular function
Evidence codes: IEA electronic annotation

Genes annotated directly (1):
- SLC1A1 (solute carrier family 1 member 1): enables, IEA
